Organism: Xenopus tropicalis
Source: Gene Ontology annotations
Aspect: molecular function
Evidence codes: IBA biological aspect of ancestor

Genes annotated directly (1):
- pltp: enables, IBA

Further genes annotated to more specific terms (4):
- cptp
- gltp
- gltpd2
- plekha8 (pleckstrin homology domain containing A8)

GO term: ceramide transfer activity
Removes a ceramide from a membrane or a monolayer lipid particle, transports it through the aqueous phase while protected in a hydrophobic pocket, and brings it to an acceptor membrane or lipid particle.
Identifier: GO:0120017
Synonyms: ceramide carrier activity
Parent terms: is a sphingolipid transfer activity
Child terms with annotated genes: ceramide 1-phosphate transfer activity (4)
